# TERLIPRESSIN

Organism: Homo sapiens
Source: Probes & Drugs

Targets (5):
- AVPR1A (arginine vasopressin receptor 1A): biochemical pActivity 4.7
- AVPR1B (arginine vasopressin receptor 1B): binding agent; drug target
- PDE3A (phosphodiesterase 3A): biochemical pActivity 4.89
- PDE4D (phosphodiesterase 4D): biochemical pActivity 5.01
- TBXA2R (thromboxane A2 receptor): biochemical pActivity 4.64
